# Dmel\CG1894 (uncharacterized protein)

Organism: Drosophila melanogaster
Source: TFLink, small- and large-scale evidence

Targets (114):
T48, Vav, Taf3, Tpst, mGluR, CG3277, Taf6, Crk, Dyrk3, RpS3A, lobo, CG9171, unc-13-RC, Ank, Asator, lace, ABCD, bip2-RA, CG18065-RA, gw, Mitf, pho, UQCR-Q, unc-13, Vha55,
RpL22, Tlk, BORCS7, Rad23, Zyx, kcc, CaMKII, CG32812, fs(1)h, CaMKI, Ubr1, MCTS1, CG8924, CG33941, Alg-2, Hcf, ATPsynC, mys, Vsx2, CG3009, eIF4G1, jumu, CG11360, CG12054, tlk-RC,
RhoU, Snx3, Ephrin, CG30120, Eph-RC, CG10492, CG46311, CG11076, unc-119, CG5877, anne, CG9663, apolpp, lgs, Actbeta, Cals, l(2)gl, 4E-T, CG31998-RA, PlexB, ATPsynbeta, CG34054, Cadps, RpL30, CG6470,
CG32017, unc-13-RB, CG32782-RC, Nap1, HisRS, CG34054-RA, Rnf11, ro, rictor, ash1, Slip1, Arl4, rux, Kif3C, Rala, Axs-RB, ND-49, beta-Spec, IntS2, MED26, PIP4K, CG32016-RC, Stim, myo, tej,
Arf4, ci, Eph, ey, RpL17, Bx, Axs, CG31998, pan, Sox102F, Naxe, PMCA, CG5510, Zip102B
